Gene set: protein kinase complex
Species: Homo sapiens
Database: Harmonizome dataset GO Cellular Component Annotations 2015
Description: A protein complex which is capable of protein kinase activity. (Gene Ontology, GO_1902911)
Link: http://amigo.geneontology.org/amigo/term/GO:1902911
Set type: cellular component

Genes (84):
MMS19 CDK14 PRKAG2 CCND1 TRIM40 SORBS1 CDK13 BCCIP PRKAR2B GTF2H1 CCNH PRKAR1A NUAK1 IKBKB IRS1 RAPGEF4 ACVR1B MNAT1 ERC1 CDK6 HSPD1 ULK1 PRKACB PRKAB1 HOXC10
CCNY PRDX3 PHKG2 PYCARD ACVR1 PHKA2 AKAP4 CDK7 ERCC5 ENG CHUK CDK2 ULK3 NEK10 TAF7 MAP3K5 RB1CC1 GTF2H3 TGFBR2 PRKAR1B MAP3K7 PUF60 CCNT1 CDK12 IKBKG
TGFBR1 PHKB PRKAR2A PRKAG3 PRKACA ATG13 PRKAG1 PYDC1 PRKAA2 ERN1 ERCC2 ERCC3 CDK4 PRKAB2 CCND2 CCND3 GTF2H4 INSR ACVR1C RAPGEF3 CCNK BRD4 CAB39 CCNE1 SNW1
PHKG1 PRKAA1 NUAK2 KDM5A ULK2 MAP3K13 DAB2 CDK9 CDKN1A
